GO term: thyroid hormone receptor signaling pathway
Species: Bos taurus
Database: Gene Ontology annotations
Description: A nuclear receptor-mediated signaling pathway initiated by a thyroid hormone  binding to an intracellular receptor of the nuclear receptor protein family, and ending with regulation of a downstream cellular process, e.g. transcription.
Identifier: GO:0002154
Synonyms: thyroid hormone mediated signalling pathway
Parent terms: is a hormone-mediated signaling pathway; is a nuclear receptor-mediated signaling pathway
Aspect: biological process
Evidence codes: IBA biological aspect of ancestor; IEA electronic annotation; ISS sequence or structural similarity

Genes annotated directly (2):
- MED1 (mediator complex subunit 1): involved in, ISS; IEA
- THRB (thyroid hormone receptor beta): involved in, IBA
